Gene list: hsa-miR-548o
Species: Homo sapiens
Database: Harmonizome dataset TargetScan Predicted Nonconserved microRNA Targets
Link: http://www.targetscan.org/cgi-bin/targetscan/vert_70/targetscan.cgi?mirg=hsa-miR-548o
Set type: microRNA
Association: target gene-microRNA associations predicted using nonconserved miRNA seed sequences
Measurement: association by computational motif search

Genes (646):
CYP4V2, PIERCE2, PPAT, CRHR2, MLF1, NMI, C8orf34, FGF9, RNF20, SNAI2, CYYR1, C5orf34, SLC28A2, PTPRQ, DSC2, RIDA, PDIA6, TERT, SNRPA1, FEZ2, TMEM33, PEX5, CXCL1, POMP, FANCB,
PPM1N, CYP3A4, TEX30, STARD4, TMEM170A, SAYSD1, ABCA8, PPP1R12B, TTC33, TMEM43, MBIP, HHAT, ERICH1, FAM151B, PLGRKT, KIF1B, ASIC2, ADAM9, TPRG1, ZNF708, ZBED10P, ASIC5, FGB, DSN1, SULF2,
PDLIM5, SAV1, AMPD3, MAP2K1, SP4, PRKD1, KLF2, S100A4, SEC24D, RCC1, UPF1, GPR183, MMRN1, CHUK, RPL22, PRR11, CREB3L4, GJC1, NUCLEOLIN, ODC1, CAPRIN1, ERCC6L2, LRRC17, ZNF25, FAM13C,
ECI2, SZT2, EPOP, TMCO1, ANKRD1, MGAT2, RPGR, B3GNT5, CFHR2, SPAG6, RHEB, LRRN1, GATM, ANKRA2, SMC6, VSIG1, TTK, IL20, FAM217B, GINS1, CKAP4, CRCP, WDPCP, SGCG, CASP8AP2,
RTBDN, PIP5K1B, TTN, IFNA8, ZNF519, KRCC1, GASK1B, ADAM30, GRK5, LSM1, PCLO, CRY1, SLC26A4, MAGEB16, PDE7A, SPOCK3, PRRC1, PDCL3, HAND2, ERI1, GLRA4, TDRD7, ZNF518A, WDR33, UBA5,
ZMYND11, MRPS26, RICTOR, AGBL3, APOF, GPAM, NFXL1, ZC3H14, LRPAP1, VAPA, RAB14, HPSE, LMCD1, SYNJ1, SFXN1, CROT, NCBP1, ARHGAP32, ZNF100, CNTNAP4, SRI, HMGCR, HEATR6, PATJ, MKI67,
MAGEB1, NLRP3, FGFBP1, CIBAR2, TMEM132C, OSMR, STK38, SLC7A10, CFLAR, SPICE1, ISCU, GOLGA7, C18orf63, RADX, ST6GAL2, TMEM135, COL21A1, KCTD18, ZNF546, SH3KBP1, NSD3, KCNJ8, GCSH, FANCD2, ZNF181,
MCM9, HERC4, HES7, PNPT1, SLC26A7, TCF21, SFRP2, SLC2A13, DNAJB2, HIGD1B, TMEM184C, SLC51A, RFC3, PRMT2, SPTB, FIBIN, TMX1, PCDH7, KIAA0319, DLL3, DNAJB9, ARFGAP3, ZPR1, RAD17, EFCAB5,
TADA3, CLIC6, JADE2, ZMYM6, PWWP2A, APRG1, RAP1A, HS2ST1, L3MBTL1, PELI1, KCNA4, PLA2R1, MTMR1, IVNS1ABP, ANAPC7, SMARCA2, ERCC6L, TARDBP, MYOZ2, HELZ, SLAIN2, TMEM222, ACSL4, TSSK1B, C9orf40,
SOX5, SELENOF, PHF14, ZG16, RHCE, DOCK2, AIMP1, EID3, ALDH5A1, NLE1, MLLT10, ELF2, SYNPO2, GSTA2, NRP2, MRPL50, OR2C3, PLEKHB2, CCNA2, BMPER, ZNF43, MANSC4, LYVE1, COPS3, SKA3,
PRRG1, HMGB2, SLITRK3, SLITRK6, CMPK1, ARMCX3, ADGRA3, SYNE1, ACBD7, CCDC8, KLHL7, PAG1, MSTN, SCFD2, SLCO5A1, PLEKHM1, ZNF12, DNAJC25-GNG10, DCLRE1B, UVRAG, SMIM17, LY75, SGCD, GNG11, NABP1,
FUT8, MYO15A, DENND1A, CD200R1, NPY1R, RNF4, AKR1B1, CAP2, NRAS, CA8, MSR1, LAMP2, IKZF5, SULT1C4, GNG10, PDHX, MIPOL1, LMNB1, CTNNA3, CDK1, CSN1S1, CDC5L, PCBP1, STK26, WARS2,
NUP62CL, RTN1, STON1, RABGGTB, MRPL3, CHMP2B, NSMCE3, ZBED4, POLI, RHOJ, ETAA1, KIAA1549L, MIOS, CNOT11, AMER2, TLX3, NIFK, ZNF45, NIPA1, FSAF1, RPGRIP1L, SGK3, ZNF792, NIN, RAB33B,
ZNF184, COX15, COMMD8, LTA4H, FGFR2, LCORL, KLK2, TIGIT, IDO1, CBLN1, PLEKHG7, RNF14, ROCK1, YWHAB, CISD1, TM9SF1, GSTA1, FAR1, KBTBD7, RWDD2B, MRAP2, ZNF800, UBTF, MPHOSPH8, MESD,
HSDL2, CAND1, PKD1L1, DEGS1, UTS2B, XAGE1B, ACTRT1, RRP15, GLOD4, TRAF3, SPTSSB, CLEC4C, C5orf47, C8orf44-SGK3, C12orf60, ZBTB33, BRWD3, SPO11, ACSS3, GSTA3, TM4SF20, PTGR3, ADAR, LIN28A, THBS3,
CES2, TEX12, ACSM2A, MCM8, EIF1AY, DPH6, ZNF17, HACE1, RNF212, YTHDF3, CLEC7A, RMND5A, SEPTIN14, IL22RA2, B9D1, NCK1, SPTY2D1, THOC7, SCN9A, MBOAT4, NCKAP1, MIER1, ZSCAN26, DEPDC4, MANEAL,
CLRN1, CTTNBP2, SH3PXD2A, QNG1, SUPT3H, TTLL6, RBMXL2, CAAP1, NFIA, PLEKHA3, INPP5F, ITGAV, SLC25A36, HPRT1, FLNA, SERTAD4, PAAF1, PGK1, ZMAT1, UROD, FYB1, SHOC2, UPRT, PURA, WIPF1,
KMT5B, GCFC2, IGF2BP3, TKTL2, TOPBP1, FIGNL1, PCDHB4, SYCP2L, PCDH10, ETV1, SP3, GPBP1, UBP1, TLCD5, AKAP11, TANC1, UBA6, COQ5, PTGS2, MAP4K3, CBLB, ERBB4, HNMT, OLR1, PPP4R3A,
ZNF22, CCP110, VEGFD, UTP25, EML5, PABIR2, GNPNAT1, SIAH2, RBM44, TRIM23, EIF1B, DACH2, UCK1, MYBL1, SLIT3, GALC, CALU, WDR11, PAK4, KRTAP13-2, ACP3, STAP1, PTPRC, SIX4, ETFBKMT,
KCNQ5, SLC5A7, SCN4B, CSNK1G3, OLFM3, ZNF585B, EFHC2, KHDC4, NAPB, SINHCAF, HOXA10, ZNF615, USP30, TNFRSF9, KLHL28, EEF1E1, CT55, MYO5B, API5, SCAF11, ATG14, GJA1, GFRA1, ATF7IP, FGFBP2,
STK35, SGMS1, ATXN10, RNF103, RELL1, ENTPD5, ANKS1B, SAMSN1, TCHH, MFF, RUFY3, TJAP1, CNNM1, RBCK1, ACSM2B, STAT1, EID1, DUSP21, XRCC5, MTFR1, SREK1, VGLL3, CDH17, SLC25A21, LOC100507462,
CBR4, TMEM41B, NHLRC2, ZCCHC2, NKG7, GLYAT, LRP2BP, DNAAF2, RFK, ST8SIA4, CHRAC1, TNFAIP6, ELL, SCO1, MID1, ENPP3, RNF138, FABP7, SLC30A6, NAMPT, CHRD, NLGN4X, CCNE2, LRRFIP2, BPNT2,
NME4, NIBAN1, SMCO3, SKI, COXFA4, NETO1, RRP1B, ZBTB35, HEPACAM2, SEM1, KHSRP, LMBRD2, ZNF134, MISO1, KLHL6, ALKAL2, SLC4A8, PLEK2, USH2A, ZNF273, MAPRE2, ZFP28, PHF20, CREG1, SNPH,
EFR3A, ATAD2B, WDR36, KCNAB1, HOXB9, TDP1, PIGN, KCNC2, MSANTD3, RRN3, CXCL13, ZNF644, CDS1, SPIN4, LEMD3, RIT2, SBSPON, STC1, PRDM13, FBXO11, CHSY3, PDE11A, VASP, ZBTB8A, TM2D3,
TBCEL, USP3, TCEA1, LMOD3, MAN1C1, VPS36, PALLD, CEP55, HSPB8, MYO6, ABCC1, GALNT4, FGF5, PABPC4L, C1QTNF7, RANBP9, TRIM9, DHRSX, FAM153B, MATCAP2, TLR4, FAABTP, LHX9, DND1, NR1I2,
NUAK2, IYD, EIF5A2, BCLAF1, PIP4P2, NUP43, ELAPOR2, POC1B-GALNT4, OR7D2, SGPP1, RIC8A, RNF170, DDX3Y, CABLES2, IL5RA, POU2F3, MARCKS, RAB12, FOXO1, MIS18A, IRF1
